Organism: Homo sapiens
Source: ChEA3 tissue library, skin
Content: genes co-expressed with the factor in samples of this tissue

Co-expressed genes (300):
HOXB5, HOXB6, HOXB3, HOXB4, HOXB2, HOXC6, SP9, HOXB7, HOXC8, GSC, HOXB9, HOXC5, APCDD1L, EN1, HAPLN1, HOXC4, HTRA1, TGFB1, VIM, RP11-415I12.2, MC4R, PENK, TBX20, MNX1, LA16C-60H5.7,
TGFBI, AC009336.19, C19orf81, ASCL5, GDI1, CTD-2545G14.7, RP11-761N21.2, LOX, RSU1P1, GATA4, TMEM158, CIMAP1D, CGB3, GNAS, RHOXF1P3, NKX2-5, LCN1, GGT7, HM13, LTBP2, FOXD1, NTSR1, FKBP10, ISLR, FGFRL1,
GATA5, PCDHA7, NKX6-1, MAZ, GLI4, HOXD4, MGAT4B, LTBP3, ADAMTSL1, ERGIC1, SRPX, PRDM13, GALR2, ZNF703, FAM50A, WWTR1, PRPS1, E2F6P3, CDH13, FZD8, RP11-60C6.5, E2F6P4, CDX2, SPDYC, RP11-805F19.4,
PRKCSH, NLGN2, RP5-877J2.1, GBX1, PTPRN, CNIH3, PCDHB6, GREM2, RNF40, ARFGAP1, HMX1, ACTBL2, IRF2BP1, HOXD13, SYTL5, RP4-740C4.5, HMGA1P1, LL0XNC01-240C2.1, B4GAT1, HOXA4, WDR6, RPS2, TIMP2, CTD-2269E23.2, SMCP,
RP11-216L13.17, SDHC, CCND1, ZCCHC12, ATP13A1, NBL1, LRP3, TATDN2P3, IL13RA2, RTL5, GPC5, PPFIBP1, AMOT, PLOD3, PHC2, TMEM121, FOXR2, QRFPR, GALNT2, UQCRFS1P2, HCN2, LBX1, PCBP4, LDHAP7, PYGO2,
POU4F1, EMILIN1, SCG2, PKN1, PES1P1, PHB2, FUZ, BAALC, IL17B, PCDHGC3, DNM1, DEAF1, RP11-702C7.1, TMEM59L, TRIM3, UBA1, HOXC9, PAM, PMPCAP1, BARHL2, STEAP3, PCDHA8, RP6-24A23.6, FAM180A, TOR1B,
FP325317.1, SMIM45, MXRA7, MYH13, CD99L2, SHISA8, COL6A2, RP11-467M13.3, SOX5, NRN1, RP11-299H22.3, SMG5, NRG2, CDRT15P14, SERPINE2, CERS1, PRKACA, ITGB3, RCN1, ENTREP3, DUXAP9, ZNF648, NPDC1, RP11-419C19.1, EYA4,
RP11-697E23.1, RP11-236F9.2, OR51B2, NBPF5P, ARHGEF2, PCDHGC5, DOK1, RP11-601H16.1, PCDHA3, MGRN1, CCDC106, DMRTA1, MMP1, ATP6V0E2, P4HA3, GANAB, MELTF, LHX1, AL589743.1, OR10D3, AL121578.5, TP53I13, HBQ1, ARHGDIA, ZNF503,
H2AP, MED15P1, CTSZ, INPPL1, SLC25A24P2, DKK3, PDXP, SERPINH1P1, RP11-460N11.2, HOXD1, PNMA8A, CTD-2269E23.3, AC073091.2, SUCLA2P2, LRP10, MYH4, VENTXP3, ALKAL1, FAM219A, PYCR1, SELENON, TMPRSS5, RP11-42L13.3, BACE1, CHPF2,
OR8G2P, HEY1, OR8G3, SLC26A2, P2RX2, PCDHA2, WI2-88277B6.1, IQCJ-SCHIP1, RP11-676B18.2, GS1-600G8.4, GPC6, UBE2M, PIK3R2, OR51I1, ATXN3L, PHACTR2P1, PYCR2, GRAMD1B, OR51B5, SMPD1, COL19A1, OR51B3P, AKT1S1, AQP7P1, LMNA,
SRSF1P1, PTOV1, RP11-381O7.3, PFKFB4, RP11-335E8.1, MAGED4B, PRCC, GSTM3P1, CTB-60B18.10, AC073621.2, ATP6AP1, AC087499.5, EPHB1, SLC5A3, ITGA11, PKM, BNIP3P4, EIF3FP1, SCFD2, SEPHS2, RP11-56M3.1, LOXL2, EXO1, TUBB8P1, CLPTM1,
APBB1, SLC26A1, IRS4, LZTS2, AC000374.1, OR8D1, LRFN4, MVP, CDIPT, PDX1, DIPK1B, LMF2, VAX2, OR8G1, DIRAS1, RRAGA, SCARF2, AP000936.1, ABCA2, RPP40P1, NCAPD3, RASA3, SZRD1, DHFR, EDIL3

Transcription factor: HOXB8 (homeobox B8)
